# positive regulation of unsaturated fatty acid biosynthetic process

Organism: Arabidopsis thaliana
Source: Gene Ontology annotations
Aspect: biological process
Evidence codes: IMP mutant phenotype

Any process that activates or increases the frequency, rate or extent of unsaturated fatty acid biosynthetic process.

Genes annotated directly (2):
- MYB118 (myb domain protein 118): involved in, IMP PMID:27681170
- MYB115 (myb domain protein 115): involved in, IMP PMID:27681170

Identifier: GO:2001280
Synonyms: positive regulation of unsaturated fatty acid anabolism; positive regulation of unsaturated fatty acid biosynthesis; positive regulation of unsaturated fatty acid formation; positive regulation of unsaturated fatty acid synthesis
Parent terms: is a positive regulation of fatty acid biosynthetic process; is a regulation of unsaturated fatty acid biosynthetic process
Regulates: positively regulates unsaturated fatty acid biosynthetic process
